response to external biotic stimulus
Rattus norvegicus, Gene Ontology annotations

Any process that results in a change in state or activity of a cell or an organism (in terms of movement, secretion, enzyme production, gene expression, etc.) as a result of an external biotic stimulus, an external stimulus caused by, or produced by living things.

Identifier: GO:0043207
Parent terms: is a response to external stimulus; is a response to biotic stimulus
Child terms with annotated genes: response to molecule of bacterial origin (576); response to molecule of fungal origin (8); response to other organism (1543); cellular response to external biotic stimulus (3); detection of external biotic stimulus (26)
Aspect: biological process
Further genes annotated only to more specific terms: 1544
Evidence codes: IEA electronic annotation; ISO sequence orthology; ISS sequence or structural similarity

Genes annotated directly (3):
- Grp (gastrin releasing peptide): involved in, ISO
- Grpr (gastrin releasing peptide receptor): involved in, IEA; ISO
- Oxt (oxytocin/neurophysin I prepropeptide): involved in, ISS
